CASK
Homo sapiens, miEAA, miRTarBase mature

microRNAs (16):
- hsa-miR-4524a-5p
- hsa-miR-646
- hsa-miR-4519
- hsa-miR-15b-5p
- hsa-miR-195-5p
- hsa-miR-4274
- hsa-miR-3908
- hsa-miR-497-5p
- hsa-miR-4524b-5p
- hsa-miR-4724-5p
- hsa-miR-424-5p
- hsa-miR-203a-3p
- hsa-miR-16-5p
- hsa-miR-15a-5p
- hsa-miR-503-5p
- hsa-miR-6838-5p
